# SNAI1 (snail family transcriptional repressor 1)

Organism: Homo sapiens
Source: ChEA3 tissue library, ovary
Content: genes co-expressed with the factor in samples of this tissue

Co-expressed genes (300):
PIGH, AAR2, ZNF286A, IFITM3, EEF1A1P15, EEF1A1P22, PDCL3, USP2, EEF2KMT, BOLA2, TMEM150A, PIGT, TREM2, PHPT1, IFITM2, PRPF38A, RPP21, RPS8P3, PSMB5, MAPK1IP1L, RP11-745O10.4, B9D1, GAPDHP40, CAPSL, ATP6V1F,
CTD-3035D6.1, SDF2, MRPL45, DDX31, SEC14L5, MYCT1, FANCE, TTC29, TMEM256-PLSCR3, EEF1A1P27, OR7E14P, ZNF326, RP5-827C21.1, RPS20P24, HSP90AB3P, CTD-2014B16.2, RPS27AP2, PPOX, GS1-44D20.1, NANOGNBP3, DPH3P2, CCL3L1, TOB1, ZNF807P, DNAJB4,
KLF10, SMIM7, AC004893.10, SETD4, RP11-352E6.2, FTH1P23, NOL12, GLRA3, CCL4, RPL3P7, NGDN, OR52X1P, WASHC3, RP11-293A21.2, DOCK11P1, GGCT, RPS6P25, RBM11, RPL23AP8, DHX9P1, TRNT1, RP11-506B6.7, RP11-211N8.3, IL1RN, PABPC1L2B,
COMMD9, DAZAP2, GEM, MTCO3P22, SLC52A3, MRPL32, MED27, FOXI3, RNASEK, PDE4DIPP4, UBE2V1, PAIP1P1, CSRP2, CCL3, CALML4, DNALI1, LAPTM4A, C5AR1, PECR, FEM1AP4, EEF1A1P29, SETP4, RP4-575N6.2, GAB3, PLAUR,
EIF1B, GPR108, MDP1, METTL5, IFT22, ACP1, TTC31, AGR3, CD83, RP11-388M20.7, ACTBP6, RPL13P4, NPIPA8, BIN3, KCNQ5, DUSP2, AC008746.5, NPIPA5, RP11-416N13.1, ANKRD13C, C1orf56, CXCL2, ADAM21P1, GAPDHP46, RP11-274J7.3,
MORN2, CHEK1, SLC35G4, RBM8A, MRM2, KAT2A, PDRG1, GFRA2, VSIG4, DAD1, GLMP, OSGEP, BPIFB3, ARPC5L, ZNF821, SNX18P3, NRBF2, PPIAP2, UBL7, FKBP14, CTC-260F20.3, CTD-2540L5.9, COA3, UROD, MORN5,
PLA2G15, TUBGCP5, MTMR14, OSER1, GPX1P1, HTATIP2, CCDC167, HIGD1B, SELENOK, RNASEK-C17orf49, EIPR1, GDF9, DHRS7B, MTND2P12, PDZD11, TMEM208, MRPL36, DNAJA4, FKBPL, JKAMP, RP11-288G3.3, DCP1A, RPL31P28, S100A11, PRXL2C,
NBDY, EDC3, ACBD4, MAST1, RP11-578F21.3, ARL14, SFXN4, RP11-762I7.5, SLC67A2, RP11-288E14.2, ELOB, FTLP17, LGMN, PGAM4, UQCR10, CHCT1, PACRG, BRK1, CFAP276, PLEK, CIMAP3, GTF3C2, CIMIP2C, CCL4L2, NOAZFP,
RFESD, HNRNPA1P14, RP11-1035H13.3, DEDD, ZNF267, NPM1P26, SOSTDC1, CD69, SYNJ2BP-COX16, EEF1A1P17, RP11-500M8.7, IFTAP, TEKT1, RP11-849H4.2, COX6A1, NFKBIZ, TP53TG3GP, PSMB6, TMEM186, POLR2I, PBDC1, RP11-115A15.2, RPL21P7, TECR, UCP2,
ZBTB43, WHR1, FAM32A, DNAJA1, LAGE3P1, KRT18P31, COMMD1, TPST1, SUCLG2P2, RABL2A, ABHD14A, C6orf118, CHRNA6, CLU, FTLP3, EIF2B3, THTPA, LSM12, SNW1, ZFAND2A, IFI30, RP11-16E23.4, LAS1L, TTC39A, KIF19,
ERFE, LAMTOR2, MRPL22, NAMPTP1, HMGN2P4, CFAP90, GBA1, EEF1A1P4, RNASEH1, SLC25A5, BEX3, SERINC4, B3GNT7, BLNK, DEMA1, DUSP14, ERG28, RAP2B, GPR84, AC003002.6, NR4A2, H3P6, RPS2P28, RNF8, TMEM79,
GS1-124K5.12, PTRHD1, PSME2, RGS16, RP11-544M22.13, FDPSP7, ASB12, RP3-382I10.7, MIOX, RPL23AP36, PRR13, MAPRE2, SNRPN, PIERCE1, DUOX1, LSM6, ATXN1, LMAN2L, ZNF415P1, STEEP1, P2RX3, GEMIN7, SPMIP6, GLB1, MYG1
